# L-methionine (S)-S-oxide reductase activity

Organism: Candida albicans SC5314
Source: Gene Ontology annotations
Aspect: molecular function
Evidence codes: IBA biological aspect of ancestor

Catalysis of the reaction: [thioredoxin]-disulfide + L-methionine + H2O = L-methionine (S)-S-oxide + [thioredoxin]-dithiol.

Genes annotated directly (1):
- MXR1 (peptide-methionine-S-sulfoxide reductase): enables, IBA

Identifier: GO:0033744
Synonyms: methionine-S-oxide reductase activity
Parent terms: is a oxidoreductase activity, acting on a sulfur group of donors, disulfide as acceptor
